Organism: Caenorhabditis elegans
Source: Gene Ontology annotations
Aspect: biological process
Evidence codes: IBA biological aspect of ancestor; IMP mutant phenotype; ISS sequence or structural similarity

Genes annotated directly (3):
- cdgs-1 (Phosphatidate cytidylyltransferase): involved in, IBA
- fitm-2 (Acyl-coenzyme A diphosphatase FITM2): involved in, IMP PMID:26504167; ISS; IBA
- psd-1 (Phosphatidylserine decarboxylase beta chain): involved in, ISS

GO term: lipid droplet formation
A process that results in the assembly, arrangement of constituent parts of a lipid droplet.
Identifier: GO:0140042
Synonyms: adiposome formation; lipid body formation; lipid particle formation
Parent terms: is a lipid droplet organization; is a membraneless organelle assembly; part of lipid storage
